NPAS1 (neuronal PAS domain protein 1)
Homo sapiens, ChEA3 tissue library, upper GI

Content: genes co-expressed with the factor in samples of this tissue

Co-expressed genes (299):
SHISA8, AC067945.3, RPS4XP20, MIX23P3, RBMX2P1, HDAC1P1, RP11-106E7.1, SETP4, WNT10B, TM4SF19-DYNLT2B, RP11-1042B17.1, ATP5MC1P6, GMNC, RP11-588L15.1, CDC20B, TCHH, SLC4A11, PAEP, RPS7P8, KCNK1, RP11-18B3.2, NTAN1P2, RPS3P7, PARP10, AC069542.1,
RP11-213G2.1, RPSAP12, ZFP28, AC005262.4, SEC23B, RP11-10D7.5, HOMEZ, SALL3, TIGD2, SERAC1, MYCL, ZSCAN16, LRATD1, TRGC1, PIGU, LPCAT4, LLNLR-285B5.1, GAS2L1, IDNK, OR7E14P, DSG2, GZMA, PLXNC1, RP13-235E23.1, URAHP,
MTND2P31, RASGRP1, CH507-42P11.8, RPS24P8, VCF2, TRMT2A, RP11-700F16.2, DUX4L37, DOCK3, ABCD3, PKMYT1, SLC7A13, BACE2, C10orf95, C8orf74, OR4F4, SUSD4, RP11-758N13.3, DUSP13B, CTD-2537L20.1, RP1-300I2.2, CTC-444N24.9, AC008984.6, HHAT, PRR21,
FGF6, RP11-18O11.1, GJA10, RP3-339A18.3, MAJIN, Z69890.1, MRPS10P1, GALR2, AC018693.5, UMODL1, FOXN4, EZH2P1, C7orf57, HMGB1P7, SERBP1P4, CTD-2105E13.6, SORL1, CASP4, HMGN1P19, CPLANE2, TSPY3, DYRK3, FADS6, PRG3, BCL2L11,
RP11-346D6.4, RPL39P25, MYL6P2, NPM1P19, ANKRD22, BORCS6, MTND2P2, RP11-146B14.1, RP11-550I15.1, NRL, AC016629.7, CTC-320C6.1, COXFA4L3, ADAM5, LRRC19, DNASE2B, AC006116.20, METTL2A, RPL36AP41, RP11-132E11.4, BIK, CLINT1, AC007919.19, AP000343.1, ZNF350,
NTF4, PLA2G4A, NAT1, RP11-77K12.7, TBX20, GOLGA6L3P, RP1-37N7.5, RP11-422P24.9, PRKCH, OR9G4, RSL24D1P11, CXCL17, LPAR5, PRRG4, SPSB1, MYO5A, IFNA10, RP1-128M12.3, B3GAT2, OR52N2, SPATA2L, WDR12, TRAV34, RABEP2, TMEM165,
PRKAG3, GS1-388B5.8, MMEL1, HSD3BP2, CLDN23, TSLIG3A, MSLN, POLR3E, RP11-371E8.4, MTND6P12, NT5C1B, DUX4L50, ATP6V1G3, FAM218A, RP11-114M5.3, BANK1, RP11-151G12.2, IPO13, SNAP47, IRAG2, TMT1B, AC105402.2, REEP6, TACSTD2, RP11-59H7.1,
KRT19, DCAF17, MFSD6L, NEK11, RP11-327P2.7, CCND3, RP13-638C3.6, TSPAN6, SLC25A33, TMED10, KLF5, LCN2, PHYKPL, LRRIQ4, RP11-29O13.1, THA1P, PNPLA5, HMGB3P3, SLC7A15P, EFTUD2, AC092933.3, TPD52L1, TDRD5, LYPD2, SNX18,
GGT6, RP11-561B11.2, CYP4B1, KMT5C, PTMA, RP11-434D2.11, CLDN4, RBMX2, HNRNPAB, KY, MPZL3, RPL21P8, SPDYE16, ALCAM, EXOC6B, SUPT3H, RP11-532F6.2, PITPNA, E2F1, RP11-294O2.1, PARP12, RASAL2, RBBP8, CDCP1, SKP2,
PMS2P10, UNC93B1, PLAA, KRT19P3, PIK3R4, RP11-420C9.1, MCAT, ADIPOR2, AC009413.2, S100A10, HGS, TRBV23-1, TNFRSF12A, CLEC19A, PAQR4, KCNC2, DEPDC5, AC007229.3, CLEC4F, NVL, C7orf25, MMS19, CDK2AP2, ABRACL, PSMA4,
CORO2A, PLPP2, SLAMF1, SULT2B1, MUC4, MDH2, S1PR4, ZNF502, FARP2, FERMT1, EFNB2, KMO, AP000322.53, CH507-396I9.3, NRF1, GSTP1, TTC9C, FAM120A, EIF2S2, THAP8, DMRT3, HMGB1P16, WDR55, RMND5A, STYK1,
MYB, PNKP, ZNF572, FANCL, APOBEC3A, ODAD1, DUOXA1, CTD-2192J16.15, RELL1, ALG10, REEP4, PRORSD1P, RFC2, TMEM74B, TULP1, ARAP2, TXNL4A, MRPL58, HSPE1P10, CTNND1, LGALS3, TNFSF8, SMC5, NCSTN
